SIKE1 (Homo sapiens): relations recorded in curated interaction databases

SIKE1 interacts with ABI2 (BioGRID) [PMID 33961781]; AGGF1 (IntAct/BioGRID) [PMID 26496610]; ALDH7A1 (BioGRID) [PMID 33961781]; APEX1 (BioGRID) [PMID 28986522]; ASH1L (IntAct/BioGRID) [PMID 26496610]; BTD (IntAct/BioGRID) [PMID 26496610]; CBFA2T2 (IntAct/BioGRID) [PMID 32296183]; CCDC186 (BioGRID) [PMID 33961781]; CCDC88C (BioGRID) [PMID 33961781]; CDC42BPB (BioGRID) [PMID 33961781]; CENPQ (IntAct/BioGRID) [PMID 32296183]; CTAG1A (IntAct/BioGRID) [PMID 32296183]; CTAG1B (IntAct/BioGRID) [PMID 32296183]; ELL (IntAct/BioGRID) [PMID 26496610]; EMD (BioGRID) [PMID 17620012]; EXOC1 (IntAct/BioGRID) [PMID 28514442, 33961781]; EXOC4 (BioGRID) [PMID 33961781]; FGFR1OP2 (IntAct/BioGRID) [PMID 18782753, 26496610, 33961781]; ICE2 (IntAct/BioGRID) [PMID 26496610]; IFT20 (BioGRID) [PMID 33961781]; IKBKE (HPRD) [PMID 16281057]; ISCA2 (BioGRID) [PMID 33961781]; KIF2B (IntAct/BioGRID) [PMID 28514442, 33961781]; MAP4K4 (BioGRID) [PMID 32640226]; MOB4 (IntAct/BioGRID) [PMID 18782753, 19156129, 26496610, 33961781].
SIKE1 interacts with MRPL58 (IntAct/BioGRID) [PMID 26496610]; NHSL2 (IntAct/BioGRID) [PMID 28514442, 33961781]; NTAQ1 (IntAct/BioGRID) [PMID 32296183]; PDCD10 (IntAct/BioGRID) [PMID 18782753, 28514442, 33961781]; PLP1 (IntAct/BioGRID) [PMID 28514442]; PPP2CA (IntAct/BioGRID) [PMID 18782753, 19156129, 26496610, 28330616]; PPP2CB (IntAct/BioGRID) [PMID 19156129, 26186194, 26496610, 28514442, 33961781]; PPP2R1A (IntAct/BioGRID) [PMID 18782753, 19156129, 23443559, 26496610, 28330616, 33961781]; PPP2R1B (IntAct/BioGRID) [PMID 18782753, 26496610]; PSMC5 (IntAct/BioGRID) [PMID 28514442, 33961781]; RABEP2 (BioGRID) [PMID 33961781]; RASIP1 (IntAct/BioGRID) [PMID 26496610]; RASSF3 (IntAct/BioGRID) [PMID 24366813]; S100A6 (BioGRID) [PMID 33961781]; SCOC (IntAct/BioGRID) [PMID 32296183]; SLMAP (IntAct/BioGRID) [PMID 18782753, 24255178, 24366813, 26496610, 33961781]; STK24 (IntAct/BioGRID) [PMID 18782753, 23455922, 26496610, 32707033]; STK25 (IntAct/BioGRID) [PMID 18782753, 23455922, 32707033]; STK26 (IntAct/BioGRID) [PMID 18782753, 23455922, 32707033, 35271311]; STRIP1 (IntAct/BioGRID) [PMID 18782753, 26496610, 33961781]; STRIP2 (IntAct/BioGRID) [PMID 18782753, 26496610, 33961781]; STRN (IntAct/BioGRID) [PMID 18782753, 24255178, 24366813, 26496610, 33961781]; STRN3 (IntAct/BioGRID) [PMID 18782753, 24255178, 24366813, 26496610, 32296183, 33961781 and 1 more]; STRN4 (IntAct/BioGRID) [PMID 18782753, 26496610, 33961781]; STX11 (IntAct/BioGRID) [PMID 28514442, 32296183, 33961781].
SIKE1 interacts with TBK1 (HPRD) [PMID 16281057]; TNFRSF1A (IntAct/BioGRID) [PMID 28514442, 33961781]; TNIK (IntAct/BioGRID) [PMID 32640226, 32707033]; TRAF3IP3 (IntAct/BioGRID) [PMID 18782753, 28514442, 33961781]; TRIML2 (IntAct/BioGRID) [PMID 28514442, 33961781]; TTC1 (IntAct/BioGRID) [PMID 26496610]; TXLNA (IntAct/BioGRID) [PMID 32296183]; TXLNB (IntAct/BioGRID) [PMID 32296183]; ZC2HC1C (IntAct/BioGRID) [PMID 32296183, 33961781]; ZRANB1 (BioGRID) [PMID 33853758]; ZYG11A (BioGRID) [PMID 33961781].
SIKE1 is in a complex with ACTB (CORUM) [PMID 17620012]; CNN3 (CORUM) [PMID 17620012]; EMD (CORUM) [PMID 17620012]; LMO7 (CORUM) [PMID 17620012]; MYH9 (CORUM) [PMID 17620012]; MYO1E (CORUM) [PMID 17620012]; SPTAN1 (CORUM) [PMID 17620012].